# GOBP_POSITIVE_REGULATION_OF_CATION_TRANSMEMBRANE_TRANSPORT

Organism: Mus musculus
Source: MSigDB 2026.2.Mm, GO biological process

positive regulation of cation transmembrane transport

Members (156):
Oga, Kcne1, Kcnip2, Adrb1, Cacnb3, Gimap5, Kcnj11, Cracr2a, Fxyd4, Kcnmb1, Kcnc1, Bdkrb1, Stac, S100a1, Gjc2, Ptgdr2, Akap6, Kif5b, Ager, Lrrc55, Oprk1, G6pd2, F2, Edn3, P2rx1,
Kcne5, Adrb2, Kcnq1, Clec4b1, Gpr39, Cxcr3, Nos1, Sri, Nppa, Kcne2, Lcn2, Stim2, Asph, Snap25, Bax, Cacna1d, Fgf14, Cd19, Cacna2d1, Prss8, Gper1, Nipsnap2, Ppp3cb, Gsto1, Cav1,
P2ry6, Fxyd2, Kcne3, Ctss, Akap5, Cx3cl1, Wnk1, Ms4a1, Bak1, Thy1, Lrrc52, Asic2, Rgs7, Ppp3ca, Grm6, Arf1, Dnm2, Trpc1, Lrrc26, P2rx7, Dpp6, Il13, Cxcl9, Cacna1c, Stac3,
Ppp3r1, Ednra, Fgf13, Adcyap1r1, Plp1, Npsr1, Stimate, Kcnh2, Ifng, Fxyd3, G6pdx, Tesc, Aplnr, Stac2, Edn1, Scn1b, Capn3, Ppp3cc, Atpsckmt, Kcnj2, Fxyd7, Akap7, Ikbkb, Wnk4, Hcn1,
Fhl1, Kcna1, Flna, Kcnk3, Ank3, Atp1b2, Ank2, Amigo1, Rapgef3, Trdn, Heph, Xcl1, Gimap3, Pdpk1, Plcg1, Casq1, Cnksr3, Kcnc2, F2r, Atp1b1, Cacnb4, P2rx4, Plcg2, Drd1, Ano6,
Wnk3, Agtr1a, Snca, Fxyd5, Chp1, Abl1, Cemip, Prkg1, Nedd4l, F2rl3, Fxyd6, Ehd3, Stim1, Wnk2, Cxcl10, Ppp3r2, Cacnb2, Trpc3, Lrrc38, Stk39, Grin1, Cd4, Atp1b3, Ffar1, Lhcgr,
Bmp4, P2rx5, Ntsr1, Fxyd1, Kcnn4, Pirt

Exact source: GO:1904064
